Organism: Mus musculus
Source: MSigDB 2026.2.Mm, GO biological process

Members (26):
- Aurkb (aurora kinase B)
- Bub1b (BUB1B, mitotic checkpoint serine/threonine kinase)
- Bub3 (BUB3 mitotic checkpoint protein)
- Cdk1 (cyclin dependent kinase 1)
- Cenpa (centromere protein A)
- Cenpq (centromere protein Q)
- Champ1 (chromosome alignment maintaining phosphoprotein 1)
- Ctcf (CCCTC-binding factor)
- H2ac6 (H2A clustered histone 6)
- H4c1 (H4 clustered histone 1)
- Haspin (histone H3 associated protein kinase)
- Ik (IK cytokine)
- Jarid2 (jumonji and AT-rich interaction domain containing 2)
- Knl1 (kinetochore scaffold 1)
- Kntc1 (kinetochore associated 1)
- Mis18a (MIS18 kinetochore protein A)
- Mtbp (MDM2 binding protein)
- Rb1 (RB transcriptional corepressor 1)
- Rcc2 (regulator of chromosome condensation 2)
- Smc5 (structural maintenance of chromosomes 5)
- Snhg15 (small nucleolar RNA host gene 15)
- Spdl1 (spindle apparatus coiled-coil protein 1)
- Trappc12 (trafficking protein particle complex 12)
- Ttk (Ttk protein kinase)
- Zw10 (zw10 kinetochore protein)
- Zwilch (zwilch kinetochore protein)

Gene set: GOBP_PROTEIN_LOCALIZATION_TO_CHROMOSOME_CENTROMERIC_REGION
protein localization to chromosome, centromeric region
Exact source: GO:0071459
